Question Mark Ears, Isolated
Rattus norvegicus, Rat Genome Database disease ontology annotations

Identifier: DOID:9001090
Synonyms: AURICULAR CLEFT, CONGENITAL; COSMAN DEFORMITY OF THE AURICLE; EARS, PROMINENT AND CONSTRICTED; QME
Parent terms: is a auditory system disease
Evidence codes: ISO sequence orthology

Genes annotated directly (1):
- Edn1 (endothelin 1): ISO from OMIM; ISO from ClinVar PMID:28492532
